# hepatic duct development

Organism: Danio rerio
Source: FishEnrichr library Phenotype GeneRIF Predicted zscore
Set type: genes predicted for the term from their co-expression with genes already linked to it

Genes (101):
- actl6a (actin like 6A)
- ajuba (ajuba LIM protein)
- akap12b (A-kinase anchoring protein 12b)
- alcamb (activated leukocyte cell adhesion molecule b)
- apela (apelin receptor early endogenous ligand)
- arf1 (ARF GTPase 1)
- arf5 (ADP-ribosylation factor 5)
- atp2b1a (ATPase plasma membrane Ca2+ transporting 1a)
- bmp2b (bone morphogenetic protein 2b)
- bms1 (BMS1 ribosome biogenesis factor)
- ccnd1 (cyclin D1)
- cdc6 (cell division cycle 6 homolog (S. cerevisiae))
- cdk2 (cyclin dependent kinase 2)
- cdkn1ca (cyclin dependent kinase inhibitor 1Ca)
- cdt1 (chromatin licensing and DNA replication factor 1)
- chd7 (chromodomain helicase DNA binding protein 7)
- crabp2b (cellular retinoic acid binding protein 2, b)
- ctcf (CCCTC-binding factor (zinc finger protein))
- cyp26a1 (cytochrome P450 family 26 subfamily A member 1)
- ddx39ab (DExD-box helicase 39Ab)
- dkc1 (dyskerin pseudouridine synthase 1)
- dkk1b (dickkopf WNT signaling pathway inhibitor 1b)
- dld (deltaD)
- dpy30 (dpy-30 histone methyltransferase complex regulatory subunit)
- dvl2 (dishevelled segment polarity protein 2)
- efnb2b (ephrin B2b)
- elavl1a (ELAV like RNA binding protein 1a)
- esco2 (establishment of sister chromatid cohesion N-acetyltransferase 2)
- etv4 (ETS variant transcription factor 4)
- ezh2 (enhancer of zeste 2 polycomb repressive complex 2 subunit)
- fbl (fibrillarin rRNA 2'-O-methyltransferase)
- fgf3 (fibroblast growth factor 3)
- fgf8a (fibroblast growth factor 8a)
- fgfr1a (fibroblast growth factor receptor 1a)
- foxa3 (forkhead box A3)
- foxi1 (forkhead box i1)
- fzd7a (frizzled class receptor 7a)
- fzd7b (frizzled class receptor 7b)
- gar1 (GAR1 ribonucleoprotein)
- gpc4 (glypican 4)
- gsc (goosecoid)
- gspt1l (G1 to S phase transition 1, like)
- hcfc1a (host cell factor C1a)
- her1 (hairy-related 1)
- hes3 (hes family bHLH transcription factor 3)
- hspb1 (heat shock protein family B (small) member 1)
- id1 (inhibitor of DNA binding 1, HLH protein)
- igf2bp1 (insulin like growth factor 2 mRNA binding protein 1)
- lfng (LFNG O-fucosylpeptide 3-beta-N-acetylglucosaminyltransferase)
- lft1 (lefty1)
- lft2 (lefty2)
- metap2b (methionyl aminopeptidase 2b)
- ncaph (non-SMC condensin I complex, subunit H)
- nog1 (noggin 1)
- nucleolin (nucleolin multifunctional protein)
- otol1a (otolin 1a)
- panx1a (pannexin 1a)
- pard6gb (par-6 family cell polarity regulator gamma b)
- pcsk5a (proprotein convertase subtilisin/kexin type 5a)
- pnn (pinin, desmosome associated protein)
- pou5f3 (POU domain, class 5, transcription factor 3)
- prim1 (DNA primase subunit 1)
- rac1a (Rac family small GTPase 1a)
- racgap1 (Rac GTPase activating protein 1)
- rad21a (RAD21 cohesin complex component a)
- rarab (retinoic acid receptor, alpha b)
- rbm24a (RNA binding motif protein 24a)
- rbmx (RNA binding motif protein X-linked)
- ror2 (receptor tyrosine kinase-like orphan receptor 2)
- ruvbl1 (RuvB-like AAA ATPase 1)
- ruvbl2 (RuvB-like AAA ATPase 2)
- ryk (receptor like tyrosine kinase)
- s100s (S100 calcium binding protein S)
- sae1 (SUMO1 activating enzyme subunit 1)
- sall4 (spalt-like transcription factor 4)
- selenoh (selenoprotein H)
- sfrp1a (secreted frizzled-related protein 1a)
- slc17a8 (solute carrier family 17 member 8)
- slc43a1a (solute carrier family 43 member 1a)
- smad5 (SMAD family member 5)
- smarca4a (SWI/SNF related BAF chromatin remodeling complex subunit ATPase 4a)
- smarcc1a (SWI/SNF related BAF chromatin remodeling complex subunit C1a)
- smo (smoothened, frizzled class receptor)
- snai1a (snail family zinc finger 1a)
- snu13b (SNU13 homolog, small nuclear ribonucleoprotein b (U4/U6.U5))
- snw1 (SNW domain containing 1)
- sox11b (SRY-box transcription factor 11b)
- sox2 (SRY-box transcription factor 2)
- ssrp1a (structure specific recognition protein 1a)
- stm (starmaker)
- tbx16 (T-box transcription factor 16)
- tdgf1 (teratocarcinoma-derived growth factor 1)
- tmc2a (transmembrane channel-like 2a)
- tp53 (tumor protein p53)
- ttk (ttk protein kinase)
- vangl2 (VANGL planar cell polarity protein 2)
- vox (ventral homeobox)
- vrtn (vertebrae development associated)
- wnt5b (wingless-type MMTV integration site family, member 5b)
- yap1 (Yes1 associated transcriptional regulator)
- ybx1 (Y box binding protein 1)
